Organism: Homo sapiens
Source: Enrichr library Rummagene transcription factors
Set type: gene sets mined from supplementary tables of open-access papers
Resource: https://rummagene.com/

Genes (531):
MAPKBP1, CDC37, GLT8D1, SDR39U1, PCF11, RASA2, ZEB1, STRADA, IL1B, VANGL1, WDR49, RGP1, TMEM243, NBDY, JAGN1, SHKBP1, IMPDH1, CAPN2, PPP6R1, PDE9A, ATP1B1, PDE7B, RSRP1, CLDND1, SLC66A3,
UBE2Z, TRIQK, CAST, MARCHF7, PPFIBP1, PRR13, HTATIP2, CD109, GIMAP6, MAP2K1, ARHGAP25, CYSLTR1, TSEN34, NDFIP1, MAP3K11, TGFBR2, CD2AP, FAR2, ENG, SMG5, SAMD13, FRMD4B, DYNC1LI2, COMT, LRRC63,
CALCRL, TMEM14B, CIDEB, PTPN1, CPSF7, ADCY7, CNDP2, GLUD1, MKKS, PLP2, HGSNAT, P2RY14, PTPRC, SH3GLB1, FKBP1C, MGRN1, GMIP, SHFL, SETX, IL17RC, DDHD1, SLC25A43, USP7, CYTIP, SVOPL,
CRIP2, UPP1, SUCNR1, CAPN12, TOM1L1, TCEAL3, MAP2K3, IQGAP1, TNFRSF1A, ALOX5, PGRMC1, CAMK1D, RGS19, CCDC6, ROBO3, SLC38A1, SEPTIN11, PPP1CB, TRPS1, NDUFV1, GUCY1A1, PDE7A, TINF2, DUSP22, GNPDA1,
VAT1, DNAJB4, RALA, MRPL18, DPH1, MTIF3, TXN, DCUN1D3, MOB3A, NPDC1, CD34, INPP5F, CD47, ADAM17, VNN1, CNPY3, ICA1, IL17RE, HOOK2, SAMHD1, MAN2B1, SEL1L3, ACOT7, KLF13, KHDRBS2,
TNFRSF1B, DBNDD2, PPM1M, IFNGR1, HMOX2, ARPC5L, DUSP3, CSTB, RPS6KA3, RABIF, RABL2A, MAP4, CALM1, PLEKHB2, CYLD, GLIPR2, TACC1, FIBP, CRYZ, SDHD, HNRNPUL1, ATG5, CTSB, MED7, FKBP1A,
ALDH2, SS18, MBP, SLC45A3, RAC1, CASP8, SLC25A24, UBE2D2, ARPC1B, PEBP1, NIT2, FAM241A, ESYT2, TMEM80, HEXA, SEMA4D, SEPTIN9, CHTF8, ACADVL, EFHD2, SPATS2L, MPC1, IFT57, SPATA20, IPO11,
NAAA, PDCD6, RAB5IF, KDELR1, SELENOW, PRXL2C, HCK, MAVS, EMP1, PIK3R5, GNAI3, MLLT11, CIITA, PPCDC, STAC3, LILRB1, SVIL, KLF3, ACSM3, HEBP2, OLIG1, TM4SF1, RNF19A, TMEM14DP, LPXN,
UBE2L5, GAS7, PRORP, SLC2A6, RFX2, TMEM273, CAPN11, RHBDD2, PLEC, DDOST, TRIM14, VIM, STX7, TMEM14EP, IQGAP2, TIMM13, ANTXR2, IL27RA, SAMD9L, RAB29, SYK, PTPRA, RNF7, PRR5L, CALHM2,
CYTH1, IL1RAP, CYSTM1, UBL3, TMEM14A, CPQ, SH3BP2, DIDO1, PPP3CC, RBCK1, KPNA4, ZBTB38, PCBP1, ANXA11, CLIC4, PAFAH1B2, VPS29, FHL1, IRF2BPL, ITPR1, RIPOR2, YWHAQ, SFXN3, LILRA3, FGR,
SNX20, RNF103-CHMP3, REEP5, RAB11FIP1, RNF14, SLC2A5, PAFAH1B1, SP3, PYGL, RBPMS, MSRA, RABL2B, LPIN1, AHR, ORAI1, ST6GALNAC4, PIM3, ARPC2, ZSCAN18, MILR1, FAM177A1, AKIRIN2, UBQLN2, NHERF1, RNF126,
HLA-DQA2, CPNE2, PLOD3, MSRB1, PXN, GCA, PSTPIP1, ADRB2, NMB, RPS6KA4, KLF6, DUSP18, COP1, TMPRSS9, TRIOBP, GPR183, NCF2, CHRNA7, AGO4, APP, ASPH, CHMP3, CEBPB, ARF6, BLCAP,
S100A10, PANK3, NFKBID, GPR146, GGA1, CHRAC1, CRYL1, AP3S1, SCN9A, PTP4A3, CHRFAM7A, ERI1, RXFP1, ADK, HNMT, CBL, TRIM47, FNTA, MAMDC2, LILRB5, TSPAN2, ZNF467, CISD3, GNAI2, SAT1,
SPAG9, ADD1, CD200, AP1S2, GNB1, UBE2A, SMIM15, THEM4, SLC35H1, HACD4, ATP2B1, ITM2C, PAK1, MAP7D1, CCDC97, NECAP2, DYNC1H1, TNFRSF4, MLX, PACSIN2, MCL1, LPP, TGFBR1, DOK1, STK10,
GPAT3, PEX11B, PCBD1, LYN, POC1B, RNF2, DAP, B3GNT5, PAQR8, TESPA1, RNF34, JAG1, RBMS1, BSCL2, CISH, TMEM154, NR6A1, MRPS18B, MINDY2, PPM1H, DOCK8, LASP1, NR3C1, PHF20, ANXA5,
FGD4, PNPLA6, IL6R, RP2, PGS1, HEATR5B, DOCK1, MPZL2, CD44, DSC2, REEP3, DNAAF9, SEC31A, RNF213, SORT1, LMF2, SNX10, GIT2, MOCS2, RELL1, TUBB6, B3GALT4, RIMKLB, NDUFA10, PABIR1,
TMEM43, ELK3, UBE2E2, SLC35A5, MLF2, ANKRD44, AHNAK, SNX14, ACTR1B, GLUD2, LPGAT1, DYNLT3, TPM4, EMB, TRAF5, TAPBP, USP4, IAH1, EXOC1, SCPEP1, NUDT3, UBE2D1, THEMIS2, FAIM, MYRF,
VAMP2, GNG10, COASY, HSPB1, BNIP3L, IDS, ELL2, MGAT1, TMEM71, DSTN, CHCHD10, NABP1, NPTX2, LILRA6, TMLHE, SYNJ2, SOCS2, SPACA9, ARHGAP27, MDFI, PHYKPL, SDF4, MRPL34, PRKAA1, SORBS3,
IL4R, UBE2L3, VAMP3, CD4, TNS3, PRKCB, MUS81, TANK, CLN5, DUSP6, VPS26C, DERPC, DRC8, NEK6, HLF, DOCK11, ETS1, SH3TC1, PRKAG2, ANAPC16, HIP1, ADHFE1, CSF2RA, HSBP1, UCP2,
DPYSL3, TCN2, MED10, GPS2, ADAM15, TMEM50B, IRF2BP2, TCEAL5, TMOD3, SCARB2, LILRA2, SERPING1, LILRA1, SNX2, TMEM14C, ID1, MACC1, LMO2, DNMT3B, S100B, SLC7A6, ERMP1, SSH2, CBR1, STN1,
TLE5, RNF125, OSTF1, CALHM6, AIDA, HEXB, HLA-DQA1, LILRB2, MYADM, TXNDC12, SMYD2, FEZ2, VPS8, DAXX, PTAR1, ITGB1BP1, IRF1, PARP14, COX20, CREB5, TNFRSF18, LILRA4, ATF7, TSPAN4, WDFY2,
SPTBN1, APBB1IP, SOCS3, TMUB2, TMEM60, MRPS21

Gene set: PMC6694122-41467 2019 11591 MOESM7 ESM.xlsx-c GATA2 R361 Whole Sample DEGs-Gene GATA2
Study: PMC6694122
